Gene list: mmp14
Organism: Homo sapiens
Source: Harmonizome dataset GeneRIF Biological Term Annotations
Set type: biological term
Association: gene-biological term associations from literature-supported statements describing functions of genes
Measurement: association by literature curation
matrix metallopeptidase 14 (membrane-inserted). Proteins of the matrix metalloproteinase (MMP) family are involved in the breakdown of extracellular matrix in normal physiological processes, such as embryonic development, reproduction, and tissue remodeling, as well as in disease processes, such as arthritis and metastasis. Most MMP's are secreted as inactive proproteins which are activated when cleaved by extracellular proteinases. However, the protein encoded by this gene is a member of the membrane-type MMP (MT-MMP) subfamily; each member of this subfamily contains a potential transmembrane domain suggesting that these proteins are expressed at the cell surface rather than secreted. This protein activates MMP2 protein, and this activity may be involved in tumor invasion. [provided by RefSeq, Jul 2008] (NCBI Entrez Gene Database, 4323)

Genes (36):
MIR10B ETV4 PTK2 ENG FSCN1 MIR24-1 SPINK1 KLF8 EGFR CXCR4 PLAUR APOE MAZ BSG MAPK1 TGFBI PRSS1 TIMP2 ADAM12 PEBP1 NEDD9 TGFB1 MMP19 LEP MMP2
TIMP3 TNFSF11 MMP1 RECK APOA1 HOXD10 TNFRSF21 AGTR1 MMP14 MMP9 PRSS2
